Organism: Homo sapiens
Source: Harmonizome dataset GeneRIF Biological Term Annotations
Set type: biological term
Association: gene-biological term associations from literature-supported statements describing functions of genes
Measurement: association by literature curation

Genes (126):
GPER1 CRH FGF2 KCNJ8 TRPC6 TRPC4 PTGIS NOD2 ESR1 ESR2 UCN HTR2A BCL2 UCHL1 OXTR KIR3DL1 TRPC1 KCNMA1 GRP S100A4 PPP1R12A ALDH1A1 CXCL8 CBS MSN
CDKN1A CYP17A1 HPGD SP1 PGR CRCP NGF CREB1 ANO1 GYS1 TP53 ELN KIR2DL3 TLR4 NR2F2 AKR1D1 CAV1 PRKCA TFPI MAPK1 CRHBP UCN2 BAK1 GNAS ARF6
ADRB2 VIP SELP NGFR RHOA TXN PTGS1 IL1A NFKB1 FBLN1 PKN1 SFN THY1 G6PD NOD1 GHRL MED12 MMP9 NTRK1 CRHR1 PGRMC1 TRPC3 BAX TLR2 KCNJ11
PTGER3 VEGFA CTH PDGFC MAPK3 BMP1 CALD1 TAC3 MTOR TACR3 CREM AR ADRB3 GNRH2 NOS2 SOX2 AKT1 NRDC ANO2 PPARA TAC1 IGF2 APLN CASR NOS1
SLPI F3 GNRHR2 CCN2 NTS FGF1 FOXO1 NTF3 CTNNB1 GRIA2 KCNN3 GRPR ROCK1 TNF TGFB1 THBD F7 TNFRSF1A PPP1R14A NPY ATP1A3 PTGS2 MMP2 LGALS3 NOS3
CRHR2

Gene list: myometrium
The smooth muscle coat of the uterus, which forms the main mass of the organ. (BRENDA Tissue and Enzyme Source Ontology, BTO_0000907)
